Relations of Homo sapiens LINC02908 in MSigDB transcription factor motif sets, through Pathway Commons

LINC02908 has its expression controlled by ATF4; BACH1; CUX1; ETS2; JUN; MYC; MYOD1; NFE2; NFE2L2; PAX5; RFX1; SP1; TAL1; TCF3; TCF4; ZBTB14.